progressive familial intrahepatic cholestasis 3
Rattus norvegicus, Rat Genome Database disease ontology annotations

A progressive familial intrahepatic cholestasis characterized by autosomal recessive inheritance of intrahepatic cholestasis and elevated serum GGT1 activity that has material basis in mutation in the ABCB4 gene on chromosome 7q21.12.

Identifier: DOID:0070223
Synonyms: ABCB4-related intrahepatic cholestasis; low gamma-GT familial intrahepatic cholestasis; MDR3 Deficiency; PFIC3; progressive familial intrahepatic cholestasis 3 (PFIC 3); progressive familial intrahepatic cholestasis 3 (PFIC3)
Parent terms: is a autosomal recessive disease; is a progressive familial intrahepatic cholestasis
Evidence codes: ISO sequence orthology

Genes annotated directly (3):
- Atp8b1 (ATPase phospholipid transporting 8B1): ISO from CTD
- Abcb11 (ATP binding cassette subfamily B member 11): ISO from CTD
- Abcb4 (ATP binding cassette subfamily B member 4): ISO from OMIM; ISO from ClinVar PMID:11313316; ISO from CTD PMID:22184139
